# ZNF414 (zinc finger protein 414)

Organism: Homo sapiens
Source: ChEA3 tissue library, heart
Content: genes co-expressed with the factor in samples of this tissue

Co-expressed genes (300):
MED19, LRAT, SLC13A3, SLC25A38, PACC1, NFKBID, RP11-334L9.1, DNALI1, HOXA11, GMEB2, AMER2, FAM227B, SPATA33, TESK2, RPSAP52, CCHCR1, PTPN6, TTLL10, KXD1, ABHD1, ZNF513, PTPRN2, RPL23AP75, ESPNL, WNT4,
TMEM218, CALHM4, BANK1, EPHB6, C7orf25, MCHR1, TTLL11, ADAMTS7P3, NMUR2, MIA2, TRPM8, BSN, KRT8P21, DRC1, SLC7A4, GP1BA, WDR87, FKBP1C, RP11-510M2.4, KRT8P37, GPR32, KRT8P13, GPR88, OR5M7P, RP11-359P18.7,
OR2T3, RP11-146F11.3, GLRA4, SYCN, HSPA8P5, DBX1, CYP4F22, KRT8P34, SLC25A1P1, OR2T34, HDGFL1, MUCL1, FAM170A, OR10G9, VN1R64P, AC009120.8, MARK2P17, KRT83, AC018442.1, GOLM2P1, FEN1P1, RP11-209D20.2, COL6A5, RP11-578F21.4, KRT8P42,
OSM, RP11-482L11.1, KRT8P50, MAPK13, ZNF239, RP11-713H12.2, CYP27C1, FAM186B, RP4-673D20.3, NWD1, SH2D4B, STPG1, RGSL1, FOXD1, SORCS2, TLCD3B, OPRK1, RTN4RL2, ELMOD1, FPR2, SLC6A20, RBP5, PRKCD, F2, CHRNB2,
SEC14L4, SLAMF6, ADAMTS17, TRPV3, TAGAP, CTNNA2, RGL4, SLC10A6, NIF3L1, ZNF177, SLC35D4, PABPC5, MLLT3, NANOG, DHRS2, SNX20, DPY19L2P3, HTN1, NACAD, TRAPPC4, NECTIN3, TARBP2, SPAG16, PPP1R1B, QTRT2,
LBX2, ZNF596, GLB1L3, ZNF350, SLC14A2, SLC35E2A, RPH3AL, CUX2, HOMER2, EVC2, ALOX5AP, TRAF4, NFATC1, STK31, CHST14, SLC25A25, APBA1, WRNIP1, OSBP2, TMEM200C, ZNF584, WDFY4, LEO1, FIGNL2, PLPP2,
GRID2, BIN2, CSK, IDH3B, RSKR, SYK, CPT1C, STAMBP, ELFN1, SCNM1, AGPAT3, MRPS5, CEP128, MOB2, ZNF112, APLF, CACTIN, KBTBD6, RIC3, DAPK3, ZMIZ2, NCR3LG1, CYP4F29P, KIF3C, SALL4P5,
WDR72, KLHL29, PANK2, STX11, THSD1, SLC11A2, RNF19B, SNW1, CFI, GTPBP1, UVRAG, MC1R, GTF2E2, KRT8P46, LRRC8C, EEF1E1, H4C1, EDC4, OLA1P3, CLEC16A, MEN1, CDR2, RPGR, ZDHHC18, RIOX2,
DIP2A, AC087499.5, KEAP1, INTS7, CYP17A1, TMUB1, NPTXR, PKD1P6, NAB2, CCDC82, RSAD2, CC2D2A, SMAD7, ERCC6, HERC2P9, ALG1L1P, FKBP1A, PXK, TRIM47, IFIT2, AFTPH, FAR2P1, HSBP1, RGS2, MYBL1,
RAB3D, C15orf61, SNX14, LGI4, FHOD1, BLOC1S1, PLCB2, SLC9A6, CRLF3, GABBR2, STAG3L2, DNAJC1, WFDC1, RARRES2, MTF1, PCGF1, LAMC2, CIZ1, ZBTB46, KAT7, IRX3, TBCK, CARD14, NUP54, RP11-5P22.1,
WRAP53, PPIAP25, RUBCN, FEN1, ROCK1P1, ZNF639, ADGRA3, MYD88, RASEF, C5AR1, ADGRF1, HCLS1, NUP42, STAB2, VTA1, SCYL1, PPP2R2A, KATNBL1, IKZF3, RAG2, MGST1, SLC6A9, NUDT22, CAPN10, TAP2,
SAMD9, REXO1L6P, GOLGA6L4, SCARA3, FAM184A, PRDM5, SEMA7A, ACSM2B, ACSM2A, FAIM2, CYP3A5, ADH1A, SLC9A8, BCL9L, PRSS3, DTNA, AGBL4, ZNF671, TPRG1L, DYNC2I1, TTC6, RASSF2, SCRN3, B4GALNT2, MR1
